Organism: Homo sapiens
Source: ChEA3 tissue library, adipose
Content: genes co-expressed with the factor in samples of this tissue

Co-expressed genes (300):
HHLA1, CFAP54, CYSLTR1, LRRK1, HHLA2, ABHD12B, SCGB3A2, C4orf36, SULT1B1, PCDH11Y, SFTPB, GABRP, HRG, CRX, TMEM182, ORC4, ASTN2, CA5A, MYT1L, ATP9B, MAST1, RP5-1000K24.2, FSIP2, ACBD7, PTGES3L,
REXO1L1P, HMGB1P39, OPHN1, UTS2B, RP11-624J6.2, RHBG, HAMP, KPNA5, GSG1, SLC35E3, TBC1D8B, CFAP74, RP11-566K19.12, AC110926.4, MAS1, MROH7, DAND5, TMEM45A, CALB1, MTCO1P1, ADAMTSL3, POU2AF1, PACRGL, C13orf42, ATXN3,
AL356289.1, PCSK5, MORC4, PCDH11X, SH2D3A, HAP1, SPC25, NOS1, LRTOMT, MOBP, RP11-240B13.2, FUT3, RASEF, RIMS2, CCDC150, ZNF716, CFAP92, ZNF620, SLC13A5, HERC2P8, GPR82, HERC2P5, NADSYN1, SULT2A1, RP11-231P20.2,
ADAM3A, TMEM212, FTO, RNFT2, MAB21L3, MIPOL1, AL023806.1, OLA1P3, BLOC1S6, CEACAM22P, TCF23, BCL2L15, ZKSCAN3, TERB1, ITIH6, SLC26A8, P2RX5-TAX1BP3, OR7E94P, SLCO1A2, SGSM1, AL354828.1, FRK, OR4A14P, ZNF554, XKR9,
OR7D2, STRC, RP11-153M7.3, IZUMO2, KCNA7, GABRB2, L2HGDH, RP11-153I24.5, AGBL4, HELB, SLC9A4, DCDC1, PRR19, SLC27A5, NIBAN3, MCF2L2, CTB-134H23.3, BCL2L14, SLC19A4P, PARP15, CYP8B1, MUC17, PGM5P2, RPS6P20, ELOCP33,
IYD, ZNF774, ZNF793, C12orf76, CHST9, KIAA1328, VSIG1, NEDD4, CDHR4, GNRHR2, CFAP97D1, CHRNB4, CTC-539A10.7, MTND5P19, RP1L1, CASP14, C2CD3, SPIRE2, CYP2B6, MAP3K15, LDHBP1, FAM228B, ZNF665, IGHVII-30-43, FAM227A,
AC009299.4, GOLGA6L7, MDS2, IDO2, HTR1D, SLC5A5, SRRM1P3, FAR2P1, CATSPERG, LRRC57, NCMAP, SLC28A2, ADGRF1, RP11-331G2.6, AP005901.1, MTND5P32, AL354828.2, ANKRD36BP2, SLC44A3-AS1, RPAP2, GNG4, RP11-169L17.3, ZNF713, TMEM52B, AGBL1,
PTCHD1, SLC6A20, UNC80, KLF2P4, NR1I3, FAM241A, NOS2P3, STK33, PCDHA9, GOLGA6L1, CCDC27, RSPH10B2, RPL39L, CLNK, RP11-526A4.1, C2orf81, RP11-382D8.5, CACNG8, TSPAN10, SCN2B, PRR23B, MORN3, KIF6, CCDC125, ST8SIA5,
ZNF519, AC111200.2, TNFRSF9, FAM221B, MTND5P35, PDE4C, WFDC1, ORC6, PSG2, CTD-2521M24.4, UPB1, E2F3P2, ADGRG4, ADAM29, COX6B2, DPYSL5, ELMOD1, TLCD3B, POU5F1, KLHL33, KCNJ6, TMEM116, PLEKHS1, SV2C, PLEKHD1,
DAO, LINC02898, PRR27, KLK10, STMND1, MTCO1P25, LMX1B, PEX26, SPATA31A7, DSG3, AC012513.4, LYPD5, HYKK, LPAL2, FBXL18, MPIG6B, HYDIN, GABRQ, ZC3H11D, MTND2P12, GPR12, MTND5P12, LIN28A, GYG2P1, POU6F2,
ZC3H12D, KCNK10, RP11-58E21.1, ZNF365, RP11-208P4.1, RP11-1217F2.9, VWA3B, GPX5, KIR3DX1, SSX4, SSX4B, UGT3A1, HTN3, MUCL3, HYPK, RP4-701O16.5, MED15P9, TDRD12, B3GALT5, AP1S3, CYP3A5, WDPCP, MGAT4C, CYB5R5, STAC2,
DMP1, EYA3, CYP4F8, SVOP, ERVW-2, LRRD1, CDC20B, SFT2D2, NPAP1, RP11-432M8.5, C5AR2, CYP3A43, ANKRD62, TBC1D32, RP11-809N15.3, GABRB3, SPIB, MSANTD1, NPAP1P4, PRR20C, ADGRD2, PROM2, AC016712.1, LPO, MUC7

Transcription factor: ZNF556 (zinc finger protein 556)
